GO term: regulation of eye photoreceptor cell development
Species: Canis lupus familiaris
Database: Gene Ontology annotations
Description: Any process that modulates the frequency, rate or extent of eye photoreceptor development.
Identifier: GO:0042478
Synonyms: regulation of eye photoreceptor development
Parent terms: is a regulation of photoreceptor cell differentiation; is a regulation of cell development
Regulates: regulates eye photoreceptor cell development
Aspect: biological process
Evidence codes: IEA electronic annotation; NAS non-traceable author statement

Genes annotated directly (2):
- ARHGAP35 (Rho GTPase activating protein 35): involved in, NAS PMID:12234678
- TUG1 (taurine up-regulated 1): involved in, IEA

Complexes and other annotated entities (5):
- familiaris (dog) lncRNA (ENSCAFG00000050872.1): involved in, IEA
- familiaris (dog) lncRNA (ENSCAFG00000053984.1): involved in, IEA
- familiaris (dog) lncRNA (ENSCAFG00845004085.1): involved in, IEA
- familiaris (dog) lncRNA (ENSCAFG00845004093.1): involved in, IEA
- familiaris (dog) lncRNA (ENSCAFG00845021645.1): involved in, IEA
